Organism: Homo sapiens
Source: DisGeNET, all sources
Class: Disease or Syndrome

Score below 0.1, mostly text-mined (9):
- LEP (leptin)
- COX4I1 (cytochrome c oxidase subunit 4I1)
- CRP (C-reactive protein)
- CS (citrate synthase)
- MT-ND5 (mitochondrially encoded NADH dehydrogenase 5)
- REN (renin)
- RENBP (renin binding protein)
- UCP2 (uncoupling protein 2)
- NDUFA12 (NADH:ubiquinone oxidoreductase subunit A12)

Disease: Simple obesity
UMLS: C0451819
